Organism: Homo sapiens
Source: GenCC gene-disease validity submissions

Genes (1):
- AFG3L2 (AFG3 like matrix AAA peptidase subunit 2): definitive (semidominant, ClinGen) PMID:7926051 PMID:10395799

Disease: AFG3L2-related optic atrophy and/or spastic ataxia spectrum
Identifier: MONDO:0700372
